Organism: Homo sapiens
Source: Enrichr library PFOCR Pathways 2023
Set type: genes read from a pathway figure of a published paper
Resource: https://pfocr.wikipathways.org/

Genes (27):
- AKT1 (AKT serine/threonine kinase 1)
- AKT2 (AKT serine/threonine kinase 2)
- APC (APC regulator of Wnt signaling pathway)
- AXIN2 (axin 2)
- BCL9 (BCL9 transcription coactivator)
- CD44 (CD44 molecule (IN blood group))
- CDH1 (cadherin 1)
- CDKN2A (cyclin dependent kinase inhibitor 2A)
- E2F1 (E2F transcription factor 1)
- HCCS (holocytochrome c synthase)
- ILK (integrin linked kinase)
- LRP1 (LDL receptor related protein 1)
- LRP5 (LDL receptor related protein 5)
- LRP6 (LDL receptor related protein 6)
- MDM2 (MDM2 proto-oncogene)
- MMP7 (matrix metallopeptidase 7)
- NLK (nemo like kinase)
- PIN1 (peptidylprolyl cis/trans isomerase, NIMA-interacting 1)
- SFRP2 (secreted frizzled related protein 2)
- SFRP4 (secreted frizzled related protein 4)
- SOX4 (SRY-box transcription factor 4)
- SOX6 (SRY-box transcription factor 6)
- SOX9 (SRY-box transcription factor 9)
- SRC (SRC proto-oncogene, non-receptor tyrosine kinase)
- TAB1 (TGF-beta activated kinase 1 (MAP3K7) binding protein 1)
- TCF4 (transcription factor 4)
- WIF1 (Wnt inhibitory factor 1)

Gene set: PMC4676172 F2
Study: PMC4676172
